Organism: Homo sapiens
Source: miEAA, miRTarBase mature

microRNAs (2):
hsa-miR-877-3p hsa-miR-7-5p

microRNA set: CLN3
